Organism: Caenorhabditis elegans
Source: Alliance of Genome Resources disease annotations
Evidence codes: IEA electronic annotation

Associated genes (1):
- algn-1 (Chitobiosyldiphosphodolichol beta-mannosyltransferase): implicated via orthology, IEA based on ALG1 (Hsa), ALG1 (Sce)

Disease: congenital disorder of glycosylation Ik
A congenital disorder of glycosylation I that is characterized by severe developmental and psychomotor delay, muscular hypotonia, intractable early-onset seizures, and microcephaly and has material basis in homozygous or compound heterozygous mutation in the gene encoding beta-1,4-mannosyltransferase on chromosome 16p13.
Identifier: DOID:0080563
Synonyms: ALG1-congenital disorder of glycosylation; ALG1-related condition; CDG1K; CDG Ik; CDGIk; congenital disorder of glycosylation 1k
Parent terms: is a congenital disorder of glycosylation type I; is a autosomal recessive disease
